# ankyrin binding

Organism: Homo sapiens
Source: Gene Ontology annotations
Aspect: molecular function
Evidence codes: IBA biological aspect of ancestor; IDA direct assay; IEA electronic annotation; IPI physical interaction; ISS sequence or structural similarity; NAS non-traceable author statement

Binding to ankyrin, a 200 kDa cytoskeletal protein that attaches other cytoskeletal proteins to integral membrane proteins.

Genes annotated directly (19):
- RHBG (Rh family B glycoprotein): enables, IPI with ANK2 PMID:15611082; IPI with ANK3 PMID:15611082; IEA
- SLC4A1 (solute carrier family 4 member 1 (Diego blood group)): enables, IPI with ANK1 PMID:379653; IEA
- SPTBN1 (spectrin beta, non-erythrocytic 1): enables, IPI with ANK2 PMID:15262991; NAS PMID:17620337; IEA
- KCTD6 (potassium channel tetramerization domain containing 6): enables, IDA PMID:22573887
- PTPRC (protein tyrosine phosphatase receptor type C): enables, IPI with ANK1 (occurs in peripheral blood mononuclear cell; occurs in T cell; occurs in cytoplasmic side of plasma membrane) PMID:12354383
- KCNJ11 (potassium inwardly rectifying channel subfamily J member 11): enables, IPI with ANK2 PMID:20610380; IEA
- FLNC (filamin C): enables, IPI with UniProtKB:O70511 PMID:21223964; IEA
- SPTB (spectrin beta, erythrocytic): enables, IPI with ANK1 PMID:8159688; IEA
- PLEC (plectin): enables, IPI with UniProtKB:O70511 PMID:21223964; IBA
- SLC8A1 (solute carrier family 8 member A1): enables, IPI with ANK2 PMID:17178715; ISS (occurs in heart)
- OBSCN (obscurin, cytoskeletal calmodulin and titin-interacting RhoGEF): enables, IPI with ANK2 PMID:18782775
- RHAG (Rh associated glycoprotein): enables, IPI with ANK1 PMID:12719424; IPI with ANK1 PMID:16580865; IEA
- CACNA1D (calcium voltage-gated channel subunit alpha1 D): enables, IEA; ISS PMID:21859974
- CDH1 (cadherin 1): enables, IPI with UniProtKB:O70511 PMID:17620337
- SPTBN4 (spectrin beta, non-erythrocytic 4): enables, IDA PMID:11294830
- RHCG (Rh family C glycoprotein): enables, IDA PMID:12719424; IEA
- SCN5A (sodium voltage-gated channel alpha subunit 5): enables, IPI with UniProtKB:O70511 (has input ANK3) PMID:15579534
- KCNQ2 (potassium voltage-gated channel subfamily Q member 2): enables, IPI with UniProtKB:O70511 PMID:16525039
- NRCAM (neuronal cell adhesion molecule): enables, IDA PMID:14602817

Identifier: GO:0030506
Parent terms: is a cytoskeletal protein binding
